Phenotype: Periapical bone loss
Species: Homo sapiens
Database: Human Phenotype Ontology gene annotations
Description: Radiolucency (reflecting a reduction in the bony substance) around the apex (the tip of the dental root).
Identifier: HP:0000700
Synonyms: Dark spot around tooth root on x-ray; Periapical lesion
Parent terms: is a Abnormality of the dentition

Genes with this phenotype in their diseases (2):
- DSPP (dentin sialophosphoprotein): dentinogenesis imperfecta type 3 (OMIM:125500)
- SMOC2 (SPARC related modular calcium binding 2): dentin dysplasia type I (OMIM:125400)
